# s100a7

Organism: Homo sapiens
Source: Harmonizome dataset GeneRIF Biological Term Annotations
Set type: biological term
Association: gene-biological term associations from literature-supported statements describing functions of genes
Measurement: association by literature curation

S100 calcium binding protein A7. The protein encoded by this gene is a member of the S100 family of proteins containing 2 EF-hand calcium-binding motifs. S100 proteins are localized in the cytoplasm and/or nucleus of a wide range of cells, and involved in the regulation of a number of cellular processes such as cell cycle progression and differentiation. S100 genes include at least 13 members which are located as a cluster on chromosome 1q21. This protein differs from the other S100 proteins of known structure in its lack of calcium binding ability in one EF-hand at the N-terminus. The protein is overexpressed in hyperproliferative skin diseases, exhibits antimicrobial activities against bacteria and induces immunomodulatory activities. [provided by RefSeq, Nov 2014] (NCBI Entrez Gene Database, 6278)

Genes (15):
DEFA4, IL6, CAMP, S100A8, DEFB103B, NHERF1, S100A7, OSM, CDK2AP1, DEFB4A, EGF, TNC, NPSR1, TCF7L2, FABP5
